Organism: Mus musculus
Source: miEAA, miRTarBase mature

microRNAs (9):
- mmu-miR-1192
- mmu-miR-140-5p
- mmu-miR-329-3p
- mmu-miR-362-3p
- mmu-miR-466i-3p
- mmu-miR-495-3p
- mmu-miR-568
- mmu-miR-665-3p
- mmu-miR-876-3p

microRNA set: D630023F18Rik
